# ZNF587 (zinc finger protein 587)

Organism: Homo sapiens
Source: ChEA3 tissue library, innate immunity
Content: genes co-expressed with the factor in samples of this tissue

Co-expressed genes (300):
ZNF8 ZNF37BP ZNF814 MPV17L ZNF37A GABPB2 CDKL5 ZNF793 PEX26 GPALPP1 KIAA1328 ZNF850 ZNF891 ZNF431 N4BP2L2 PROSER3 AGO3 ZNF121 ZNF493 ZNF562 BMS1P1 FAM228B ZNF264 RPAP2 XPNPEP3
MRPL42 USF3 STAG3L2 POLR2J3 ASTN2 MIPOL1 TFAP4 ZNF544 NEDD4 ZNF70 HSD17B2 TFDP2 ZNF26 LRIG2 ZNF621 PDP2 ATP10B SLC35E1 LRRC37A STAG3L3 CFAP54 LCLAT1 SLC60A2 SLC35D4 NOPCHAP1
SLC25A16 ZNF667 RP11-124L9.2 ZSCAN30 LRRC57 PRRC2C MCF2L2 XRCC2 NEMF PUS7L C15orf40 PCSK7 SLC35E3 SCAND2P NOL9 MORC4 CYB5R5 ZNF605 SERTAD4BP WDR90 RP11-111M22.2 GTF2IP13 GTPBP10 DFFA ZNF585B
ZNF791 ORC4 RBM28 TUT4 TRIM41 C4orf36 TTPAL FAM227A CICP27 AAK1 TRMT9B LA16C-431H6.6 YIPF4 TNRC6B HYCC2 TMEM45A ZNF829 MBD5 ERCC4 MANSC1 ZNF440 RDH13 LCOR EPB41L4A C2CD3
SLC71A3P ATXN2 MDM4 MSH5 CCDC90B ADAMTSL3 ZBTB8A ZNF383 TTC17 EFHC1 FAM241A TRIM13 ZNF83 FAM221A ZNF568 WDPCP GOSR1 SEPTIN14 USP49 PLPP2 ZNF785 KPNA5 RPL32P3 DBT ZNF445
MORN3 CCDC30 SRCAP ZNF347 ASB3 ZNF490 ZNF471 NHLRC2 RBM25 ZKSCAN3 KLRD1 CEP295 ODF2L GTF2IP20 NSUN5P1 SMAD2 MTO1 RP11-583F2.1 ZBTB8B RP11-386I23.1 ZNF426 FLVCR1 FBXL20 BLOC1S6 USP8
PDE6A RP11-252A24.2 NOS1 ZNF329 AC004813.1 PCDHA4 TEX9 AC017081.1 AC017081.3 LRRC74B MMS22L CDK12 ORC2 MLANA DMAC2L CATSPER2 AVL9 EP400 GTF2IRD2 TMEM212 ADGB SRRM1 KIR3DX1 CACNA1A RPS6KA5
ZBTB37 HELB RASEF MTRFR FGF13 DNASE1 TRIM72 RBM26 ZRANB2 AL354822.1 NAPG RNFT2 TAF8 TMEM192 CFAP107 SPIRE2 RABL2B STAG3L5P GATAD2B EP400P1 TYRO3 PHC3 C12orf76 YAF2 MGAT4C
ATP1A4 C2orf81 EML6 CYP3A5 SULT1B1 TBC1D8B OLA1P3 FRK PRPF38B RP11-619A10.1 DLEU1 SUZ12P1 SLC35A3 ZNF154 SMG1 FSIP2 CA5B VHL ZNF549 GTF2IP12 DCAF16 ABCC9 CCDC125 ZNF320 NANOG
RP11-307A17.2 METTL2B DCAF10 ZNF714 ZNF554 CNKSR3 RAD54L2 U2SURP CATSPERG TNRC6A KCNJ6 WTIP ZNF839 ADGRD2 SPDYE16 TCERG1 SACK1F FBXL18 FYB2 UGT2B15 PIGL PAN3 TRIM52 PGM5P2 SCAI
DNAH14 CHST6 CFAP92 ZNF766 TRIM73 ADH4 RSKR BRWD1 FLRT2 OR7E94P ZC3H11D ZNF527 CA5A SPINK9 TLCD2 ARID1A ELAPOR1 BRD4 CFAP69 DISP2 AMN1 ASPA CCDC88C ORC6 CCDC180
CTD-2026D20.3 RNF125 DHODH ZNF429 MRPS17P1 RNPC3 PKD1L2 AK9 ZNF506 ABCB9 KNOP1 SPEN SHC4 TMEM182 ZBTB35 NEK5 CRYBB2P1 WDR31 WFDC1 GALR1 PPP1R13L PHF12 KIAA0586 RP1-283E3.4 CCDC122
